Organism: Saccharomyces cerevisiae S288C
Source: Saccharomyces Genome Database phenotype annotations

Genes whose perturbation gives this phenotype (201):
- AEP2: null, systematic mutation set PMID:38049732
- AGX1 (alanine--glyoxylate transaminase): null, systematic mutation set PMID:38049732
- ATG1 (serine/threonine protein kinase ATG1): null, systematic mutation set PMID:38049732
- CPR5: null, systematic mutation set PMID:38049732
- YGR051C: null, systematic mutation set PMID:38049732
- VID24: null, systematic mutation set PMID:38049732
- NPR3: null, systematic mutation set PMID:38049732
- RRT13: null, systematic mutation set PMID:38049732
- YLR177W (uncharacterized protein): null, systematic mutation set PMID:38049732
- RXT2: null, systematic mutation set PMID:38049732
- RIM4: null, systematic mutation set PMID:38049732
- LSM1: null, systematic mutation set PMID:38049732
- MDH3: null, systematic mutation set PMID:38049732
- VMA21: null, systematic mutation set PMID:38049732
- LAS21 (mannose-ethanolamine phosphotransferase LAS21): null, systematic mutation set PMID:38049732
- YME1: null, systematic mutation set PMID:38049732
- EAF7: null, systematic mutation set PMID:38049732
- TSR3: null, systematic mutation set PMID:38049732
- ELP3: null, systematic mutation set PMID:38049732
- EAF6 (Eaf6p): null, systematic mutation set PMID:38049732
- KTR7: null, systematic mutation set PMID:38049732
- GLO1 (lactoylglutathione lyase GLO1): null, systematic mutation set PMID:38049732
- MUP1: null, systematic mutation set PMID:38049732
- IRA2 (Ras GTPase activating protein IRA2): null, systematic mutation set PMID:38049732
- RFX1: null, systematic mutation set PMID:38049732
- PST2: null, systematic mutation set PMID:38049732
- ERG6: null, systematic mutation set PMID:38049732
- RPE1: null, systematic mutation set PMID:38049732
- BRE1: null, systematic mutation set PMID:38049732
- VPS71: null, systematic mutation set PMID:38049732
- GAG1: null, systematic mutation set PMID:38049732
- UBX4: null, systematic mutation set PMID:38049732
- GNP1: null, systematic mutation set PMID:38049732
- YHR078W: null, systematic mutation set PMID:38049732
- OXR1: null, systematic mutation set PMID:38049732
- YIL141W: null, systematic mutation set PMID:38049732
- OST4: null, systematic mutation set PMID:38049732
- LHP1: null, systematic mutation set PMID:38049732
- DOS2: null, systematic mutation set PMID:38049732
- TOS3: null, systematic mutation set PMID:38049732
- VPS51: null, systematic mutation set PMID:38049732
- LSM6: null, systematic mutation set PMID:38049732
- ELM1: null, systematic mutation set PMID:38049732
- HOC1: null, systematic mutation set PMID:38049732
- RTC4 (Rtc4p): null, systematic mutation set PMID:38049732
- ZNG1: null, systematic mutation set PMID:38049732
- FLO11: null, systematic mutation set PMID:38049732
- RPS30A (40S ribosomal protein eS30 RPS30A): null, systematic mutation set PMID:38049732
- YLR179C: null, systematic mutation set PMID:38049732
- HAP4: null, systematic mutation set PMID:38049732
- BRE5: null, systematic mutation set PMID:38049732
- COY1 (CCAAT displacement transcription factor COY1): null, systematic mutation set PMID:38049732
- HBS1: null, systematic mutation set PMID:38049732
- GAL80: null, systematic mutation set PMID:38049732
- UBP3: null, systematic mutation set PMID:38049732
- GUP1: null, systematic mutation set PMID:38049732
- SLA1: null, systematic mutation set PMID:38049732
- SDD1: null, systematic mutation set PMID:38049732
- THR4: null, systematic mutation set PMID:38049732
- PUF4: null, systematic mutation set PMID:38049732
- CSM2: null, systematic mutation set PMID:38049732
- VMS1 (Vms1p): null, systematic mutation set PMID:38049732
- IES1: null, systematic mutation set PMID:38049732
- INP2 (Inp2p): null, systematic mutation set PMID:38049732
- PKH3 (protein kinase PKH3): null, systematic mutation set PMID:38049732
- YML034C-A: null, systematic mutation set PMID:38049732
- RXT3: null, systematic mutation set PMID:38049732
- MOG1: null, systematic mutation set PMID:38049732
- UBX3: null, systematic mutation set PMID:38049732
- SLT2: null, systematic mutation set PMID:38049732
- GPX1: null, systematic mutation set PMID:38049732
- OCA6: null, systematic mutation set PMID:38049732
- YGR122C-A: null, systematic mutation set PMID:38049732
- RPS6B (40S ribosomal protein eS6 RPS6B): null, systematic mutation set PMID:38049732
- PEX27: null, systematic mutation set PMID:38049732
- RPA14 (DNA-directed RNA polymerase I subunit RPA14): null, systematic mutation set PMID:38049732
- HXT5: null, systematic mutation set PMID:38049732
- OLA1: null, systematic mutation set PMID:38049732
- YBL094C: null, systematic mutation set PMID:38049732
- ELP6: null, systematic mutation set PMID:38049732
- FYV4: null, systematic mutation set PMID:38049732
- ASI3: null, systematic mutation set PMID:38049732
- PAC10: null, systematic mutation set PMID:38049732
- BRE2: null, systematic mutation set PMID:38049732
- UBR2 (putative ubiquitin-protein ligase UBR2): null, systematic mutation set PMID:38049732
- YDR209C: null, systematic mutation set PMID:38049732
- NAM8: null, systematic mutation set PMID:38049732
- RTT10: null, systematic mutation set PMID:38049732
- IMP21: null, systematic mutation set PMID:38049732
- PTK2: null, systematic mutation set PMID:38049732
- YIM1: null, systematic mutation set PMID:38049732
- URA10: null, systematic mutation set PMID:38049732
- SKA1: null, systematic mutation set PMID:38049732
- ILV6: null, systematic mutation set PMID:38049732
- QCR9: null, systematic mutation set PMID:38049732
- ARC1: null, systematic mutation set PMID:38049732
- RPN10: null, systematic mutation set PMID:38049732
- SST2: null, systematic mutation set PMID:38049732
- TPM2: null, systematic mutation set PMID:38049732
- SPO14: null, systematic mutation set PMID:38049732
- CTI6: null, systematic mutation set PMID:38049732
- PIR1: null, systematic mutation set PMID:38049732
- SCS7 (fatty acid alpha-hydroxylase): null, systematic mutation set PMID:38049732
- IKI3: null, systematic mutation set PMID:38049732
- YDL050C: null, systematic mutation set PMID:38049732
- ORM1: null, systematic mutation set PMID:38049732
- YJL169W: null, systematic mutation set PMID:38049732
- YNL171C: null, systematic mutation set PMID:38049732
- BUD2 (GTPase-activating protein BUD2): null, systematic mutation set PMID:38049732
- YKR047W: null, systematic mutation set PMID:38049732
- ULS1: null, systematic mutation set PMID:38049732
- NCL1: null, systematic mutation set PMID:38049732
- ARP6: null, systematic mutation set PMID:38049732
- VPS9: null, systematic mutation set PMID:38049732
- PFA5: null, systematic mutation set PMID:38049732
- GRH1: null, systematic mutation set PMID:38049732
- SYH1 (Syh1p): null, systematic mutation set PMID:38049732
- AMD1: null, systematic mutation set PMID:38049732
- DCW1: null, systematic mutation set PMID:38049732
- NTH2: null, systematic mutation set PMID:38049732
- RIT1: null, systematic mutation set PMID:38049732
- VPS72 (Vps72p): null, systematic mutation set PMID:38049732
- TMA10: null, systematic mutation set PMID:38049732
- RPS18B (40S ribosomal protein uS13 RPS18B): null, systematic mutation set PMID:38049732
- ABM1 (Abm1p): null, systematic mutation set PMID:38049732
- LEA1: null, systematic mutation set PMID:38049732
- MSS18: null, systematic mutation set PMID:38049732
- SQS1 (Sqs1p): null, systematic mutation set PMID:38049732
- UBP8: null, systematic mutation set PMID:38049732
- TMA22 (Tma22p): null, systematic mutation set PMID:38049732
- SWR1: null, systematic mutation set PMID:38049732
- MPC2: null, systematic mutation set PMID:38049732
- MMS22: null, systematic mutation set PMID:38049732
- RQT4: null, systematic mutation set PMID:38049732
- EDE1: null, systematic mutation set PMID:38049732
- PKP2 (protein kinase PKP2): null, systematic mutation set PMID:38049732
- YGL149W: null, systematic mutation set PMID:38049732
- SUB1: null, systematic mutation set PMID:38049732
- YNL319W: null, systematic mutation set PMID:38049732
- FAR8 (Far8p): null, systematic mutation set PMID:38049732
- SIW14: null, classical genetics, significant increase in sensitivity to HMF PMID:38049732; null, systematic mutation set PMID:38049732
- MID2: null, systematic mutation set PMID:38049732
- XYL2: null, systematic mutation set PMID:38049732
- ROM2: null, systematic mutation set PMID:38049732
- YPL071C: null, systematic mutation set PMID:38049732
- YOR012W: null, systematic mutation set PMID:38049732
- BUD21: null, systematic mutation set PMID:38049732
- GIS1: null, systematic mutation set PMID:38049732
- RPS9B: null, systematic mutation set PMID:38049732
- BUL1: null, systematic mutation set PMID:38049732
- IRS4: null, systematic mutation set PMID:38049732
- OPI7: null, systematic mutation set PMID:38049732
- LEU9 (2-isopropylmalate synthase LEU9): null, systematic mutation set PMID:38049732
- SPC1: null, systematic mutation set PMID:38049732
- AVT3: null, systematic mutation set PMID:38049732
- YNL170W: null, systematic mutation set PMID:38049732
- BMT2: null, systematic mutation set PMID:38049732
- OCA1: null, systematic mutation set PMID:38049732
- ADH6 (NADP-dependent alcohol dehydrogenase): null, systematic mutation set PMID:38049732; null, homozygous diploid PMID:38108644
- YLR217W: null, systematic mutation set PMID:38049732
- GFD2: null, systematic mutation set PMID:38049732
- RCI37: null, systematic mutation set PMID:38049732
- YNL089C: null, systematic mutation set PMID:38049732
- SSF1: null, systematic mutation set PMID:38049732
- PEX12: null, systematic mutation set PMID:38049732
- SDC1: null, systematic mutation set PMID:38049732
- URE2: null, systematic mutation set PMID:38049732
- ECM7: null, systematic mutation set PMID:38049732
- LHS1: null, systematic mutation set PMID:38049732
- RPS23B: null, systematic mutation set PMID:38049732
- KRE28: null, systematic mutation set PMID:38049732
- ERP5: null, systematic mutation set PMID:38049732
- BUD27: null, systematic mutation set PMID:38049732
- RVS161: null, systematic mutation set PMID:38049732
- RPS21B: null, systematic mutation set PMID:38049732
- MDM31: null, systematic mutation set PMID:38049732
- JJJ3 (Jjj3p): null, systematic mutation set PMID:38049732
- MSC1: null, systematic mutation set PMID:38049732
- PHO92: null, systematic mutation set PMID:38049732
- ELP2: null, systematic mutation set PMID:38049732
- LSM7: null, systematic mutation set PMID:38049732
- UBC4: null, systematic mutation set PMID:38049732
- FYV12: null, systematic mutation set PMID:38049732
- RPS30B: null, systematic mutation set PMID:38049732
- YJL211C: null, systematic mutation set PMID:38049732
- RNH201: null, systematic mutation set PMID:38049732
- FUN26: null, systematic mutation set PMID:38049732
- RTS3: null, systematic mutation set PMID:38049732
- RLF2: null, systematic mutation set PMID:38049732
- YCR085W: null, systematic mutation set PMID:38049732
- RNP1: null, systematic mutation set PMID:38049732
- SEA4: null, systematic mutation set PMID:38049732
- YAK1: null, systematic mutation set PMID:38049732
- YMR031W-A: null, systematic mutation set PMID:38049732
- CHS5: null, systematic mutation set PMID:38049732
- RMR1: null, systematic mutation set PMID:38049732
- YNR005C: null, systematic mutation set PMID:38049732
- NDE1: null, systematic mutation set PMID:38049732
- RBS1: null, systematic mutation set PMID:38049732
- CHA4: null, systematic mutation set PMID:38049732
- TPO5: null, systematic mutation set PMID:38049732

Phenotype: resistance to chemicals: decreased (5-hydroxymethylfurfural)
Parent terms: is a resistance to chemicals: decreased
